inactive sex chromosome
Mus musculus, Gene Ontology annotations

A sex chromosome that has been inactivated.

Identifier: GO:0098577
Synonyms: inactivated sex chromosome
Parent terms: is a sex chromosome
Aspect: cellular component
Evidence codes: IDA direct assay; IEA electronic annotation; ISO sequence orthology; ISS sequence or structural similarity

Genes annotated directly (1):
- Hnrnpu (heterogeneous nuclear ribonucleoprotein U): located in, IDA PMID:20833368; ISS; IEA; ISO
